Organism: Rattus norvegicus
Source: Alliance of Genome Resources disease annotations
Evidence codes: IDA direct assay; IEA electronic annotation; IEP expression pattern

Associated genes (8):
- Cyp19a1 (cytochrome P450, family 19, subfamily a, polypeptide 1): implicated via orthology, IEA based on CYP19A1 (Hsa)
- Gja1 (gap junction protein, alpha 1): marker, IEP PMID:11900482
- Nos1 (nitric oxide synthase 1): marker, IEP PMID:23766828
- Gjb2 (gap junction protein, beta 2): marker, IEP PMID:11900482
- Tgfb1 (transforming growth factor, beta 1): marker, IEP PMID:24066596
- Mapk1 (mitogen activated protein kinase 1): marker, IEP PMID:23698112
- Ptger2 (prostaglandin E receptor 2): implicated, IDA PMID:27111626
- Bnc2 (basonuclin zinc finger protein 2): implicated via orthology, IEA based on BNC2 (Hsa)

Further genes annotated to more specific terms (11):
Adra1a, Col1a1, Col3a1, Eln, Hif1a, Htr2a, Mmp7, Ngf, Nos3, Optn, Sod2

Disease: urethral obstruction
Partial or complete blockage in any part of the URETHRA that can lead to difficulty or inability to empty the URINARY BLADDER. It is characterized by an enlarged, often damaged, bladder with frequent urges to void.
Identifier: DOID:12577
Synonyms: obstruction of urethra; urethral obstructions
Parent terms: is a urinary tract obstruction; is a urethral disease
Child terms with annotated genes: bladder neck obstruction (12)
